Organism: Xenopus laevis
Source: Gene Ontology annotations
Aspect: molecular function
Evidence codes: IEA electronic annotation; ISS sequence or structural similarity

Genes annotated directly (3):
- large2.S (LARGE xylosyl- and glucuronyltransferase 2 S homeolog): enables, ISS; IEA
- large2.L (LARGE xylosyl- and glucuronyltransferase 2 L homeolog): enables, ISS; IEA
- large1.L (LARGE xylosyl- and glucuronyltransferase 1 L homeolog): enables, IEA

Further genes annotated to more specific terms (9):
xxylt1.S, xylt2.L, rxylt1.S, gxylt2.L, xylt1.L, gxylt2.S, xylt1.S, gxylt1.L, poglut1.S

GO term: xylosyltransferase activity
Catalysis of the transfer of a xylosyl group to an acceptor molecule, typically another carbohydrate or a lipid.
Identifier: GO:0042285
Parent terms: is a pentosyltransferase activity
Child terms with annotated genes: UDP-xylosyltransferase activity (9)
